Pathway: hypertrophic cardiomyopathy pathway
Species: Homo sapiens
Database: Rat Genome Database Pathway Ontology annotations
Description: Hypertrophic cardiomyopathy, or HCM, is a disease of the myocardium (the muscle of the heart) in which a portion of the myocardium is thickened. Many physiological and pathological conditions as well as many pathways underlie the hypertrophic response.
Identifier: PW:0000296
Synonyms: HCM pathway
Parent terms: is a cardiomyopathy pathway
Evidence codes: IEA electronic annotation; ISS sequence or structural similarity

Genes annotated directly (1):
- ITGB1 (integrin subunit beta 1): IEA from KEGG; ISS PMID:9633916

Genes annotated directly: IEA from KEGG (82):
- ACE (angiotensin I converting enzyme)
- ACTB (actin beta)
- ACTC1 (actin alpha cardiac muscle 1)
- ACTG1 (actin gamma 1)
- ATP2A2 (ATPase sarcoplasmic/endoplasmic reticulum Ca2+ transporting 2)
- CACNA1C (calcium voltage-gated channel subunit alpha1 C)
- CACNA1D (calcium voltage-gated channel subunit alpha1 D)
- CACNA1F (calcium voltage-gated channel subunit alpha1 F)
- CACNA1S (calcium voltage-gated channel subunit alpha1 S)
- CACNA2D1 (calcium voltage-gated channel auxiliary subunit alpha2delta 1)
- CACNA2D2 (calcium voltage-gated channel auxiliary subunit alpha2delta 2)
- CACNA2D3 (calcium voltage-gated channel auxiliary subunit alpha2delta 3)
- CACNA2D4 (calcium voltage-gated channel auxiliary subunit alpha2delta 4)
- CACNB1 (calcium voltage-gated channel auxiliary subunit beta 1)
- CACNB2 (calcium voltage-gated channel auxiliary subunit beta 2)
- CACNB3 (calcium voltage-gated channel auxiliary subunit beta 3)
- CACNB4 (calcium voltage-gated channel auxiliary subunit beta 4)
- CACNG1 (calcium voltage-gated channel auxiliary subunit gamma 1)
- CACNG2 (calcium voltage-gated channel auxiliary subunit gamma 2)
- CACNG3 (calcium voltage-gated channel auxiliary subunit gamma 3)
- CACNG4 (calcium voltage-gated channel auxiliary subunit gamma 4)
- CACNG5 (calcium voltage-gated channel auxiliary subunit gamma 5)
- CACNG6 (calcium voltage-gated channel auxiliary subunit gamma 6)
- CACNG7 (calcium voltage-gated channel auxiliary subunit gamma 7)
- CACNG8 (calcium voltage-gated channel auxiliary subunit gamma 8)
- DAG1 (dystroglycan 1)
- DES (desmin)
- DMD (dystrophin)
- EMD (emerin)
- IGF1 (insulin like growth factor 1)
- IL6 (interleukin 6)
- ITGA1 (integrin subunit alpha 1)
- ITGA10 (integrin subunit alpha 10)
- ITGA11 (integrin subunit alpha 11)
- ITGA2 (integrin subunit alpha 2)
- ITGA2B (integrin subunit alpha 2b)
- ITGA3 (integrin subunit alpha 3)
- ITGA4 (integrin subunit alpha 4)
- ITGA5 (integrin subunit alpha 5)
- ITGA6 (integrin subunit alpha 6)
- ITGA7 (integrin subunit alpha 7)
- ITGA8 (integrin subunit alpha 8)
- ITGA9 (integrin subunit alpha 9)
- ITGAV (integrin subunit alpha V)
- ITGB3 (integrin subunit beta 3)
- ITGB4 (integrin subunit beta 4)
- ITGB5 (integrin subunit beta 5)
- ITGB6 (integrin subunit beta 6)
- ITGB7 (integrin subunit beta 7)
- ITGB8 (integrin subunit beta 8)
- LAMA2 (laminin subunit alpha 2)
- LMNA (lamin A/C)
- MYBPC3 (myosin binding protein C3)
- MYH6 (myosin heavy chain 6)
- MYH7 (myosin heavy chain 7)
- MYL2 (myosin light chain 2)
- MYL3 (myosin light chain 3)
- PRKAA1 (protein kinase AMP-activated catalytic subunit alpha 1)
- PRKAA2 (protein kinase AMP-activated catalytic subunit alpha 2)
- PRKAB1 (protein kinase AMP-activated non-catalytic subunit beta 1)
- PRKAB2 (protein kinase AMP-activated non-catalytic subunit beta 2)
- PRKAG1 (protein kinase AMP-activated non-catalytic subunit gamma 1)
- PRKAG2 (protein kinase AMP-activated non-catalytic subunit gamma 2)
- PRKAG3 (protein kinase AMP-activated non-catalytic subunit gamma 3)
- RYR2 (ryanodine receptor 2)
- SGCA (sarcoglycan alpha)
- SGCB (sarcoglycan beta)
- SGCD (sarcoglycan delta)
- SGCG (sarcoglycan gamma)
- SLC8A1 (solute carrier family 8 member A1)
- TGFB1 (transforming growth factor beta 1)
- TGFB2 (transforming growth factor beta 2)
- TGFB3 (transforming growth factor beta 3)
- TNF (tumor necrosis factor)
- TNNC1 (troponin C1, slow skeletal and cardiac type)
- TNNI3 (troponin I3, cardiac type)
- TNNT2 (troponin T2, cardiac type)
- TPM1 (tropomyosin 1)
- TPM2 (tropomyosin 2)
- TPM3 (tropomyosin 3)
- TPM4 (tropomyosin 4)
- TTN (titin)
